Set: regulation of oviposition (GO:0046662)
Species: Caenorhabditis elegans
Database: WormEnrichr library GO Biological Process AutoRIF Predicted zscore
Set type: genes predicted for the term from their co-expression with genes already linked to it

Genes (200):
kvs-3, sad-1, che-12, acy-1, daf-5, npr-2, eat-4, DH11.5, pde-1, unc-53, shl-1, T12A7.2, rgs-6, dyn-1, F54E4.3, nca-2, dmsr-8, bam-2, inx-1, plc-1, Y54G2A.26, lin-14, ncx-4, sul-2, pghm-1,
K05F1.6, nrsn-1, mgl-2, tbc-16, unc-41, T28D6.5, kin-2, cal-4, qui-1, frm-8, mec-1, twk-2, jip-1, klp-4, mfsd-6, dgk-3, pde-4, dgk-1, lim-9, unc-9, bug-1, egl-2, ilcr-1, exp-2, sipa-1,
rhgf-1, fmil-1, unc-64, lgc-56, atln-2, acy-2, abts-3, unc-73, pitp-1, dlk-1, prhg-1, rga-6, snt-4, egl-8, ckk-1, rpy-1, cdka-1, unc-1, dyc-1, Y64G10A.7, rimb-1, marc-5, egl-21, olrn-1, gpcp-1,
ubc-17, F28E10.1, ptl-1, unc-79, mgl-3, unc-58, ceh-18, spv-1, syd-1, gar-1, unc-18, lin-2, glb-24, dop-5, pde-3, tyra-3, dmsr-1, nhr-1, lev-10, aex-3, twk-17, rab-3, arcp-1, F19C6.3, ccb-1,
tmc-1, jph-1, egl-10, unc-104, glb-25, nep-21, cah-6, ZK265.7, T28D6.4, sue-1, slo-2, unc-10, unc-49, amt-3, cpna-5, ptp-3, pll-1, kin-1, gbb-2, aat-5, F21D12.3, ckr-2, slo-1, lgc-39, dgk-5,
C29H12.6, ptp-1, trp-2, ida-1, unc-43, avr-14, kin-29, unc-7, nlg-1, gpa-7, cha-1, nep-11, dop-2, gbb-1, lge-1, seb-3, unc-13, tom-1, nssp-70, cla-1, hda-4, F10E7.9, T13H5.1, VM106R.1, pef-1,
cab-1, nlp-8, frm-3, H11E01.3, cfi-1, unc-77, egl-19, kcnl-1, dop-1, F32B5.7, zfh-2, madd-4, nrx-1, H10E21.5, H01G02.3, rbf-1, C26D10.6, cmk-1, hif-1, saeg-1, jnk-1, T23F2.2, clip-1, camt-1, unc-103,
gfrl-1, mig-39, gar-2, tax-6, mpz-1, W05H12.1, glc-3, unc-36, nlp-14, nep-26, cest-19, F54G2.1, lec-3, tpa-1, C03H5.6, unc-80, ZC581.9, tag-180, kcc-2, pdfr-1, sol-1, unc-14, unc-2, trk-1, clh-2
